Congenital anosmia
Homo sapiens, Enrichr library Rare Diseases AutoRIF Gene Lists

Set type: genes associated with a disease
Resource: https://amp.pharm.mssm.edu/geneshot/

Genes (26):
CHD7 COIL FGF8 TACR3 KISS1R GNRH1 RHO KISS1 PROK2 VIP GAN CNGA2 GNRHR FGFR1 TENM1 REN HS6ST1 TAC3 HP ANOS1 DRD2 SCN9A CGA SEMA3A NAV1
PROKR2
